Organism: Gallus gallus
Source: miRDB v6.0
Method: targets predicted by MirTarget, scored from 50 to 100; a score above 80 is most likely real

Predicted targets, score 80 to 90 (122):
LOC101748352, SRSF4, CA2, ABRAXAS2, CELF4, PAN3, SEPTIN8, RAB10L, LHFPL4, KIF21B, B3GNT7, CYP2C18, HS3ST2, BICDL1, MDM4, PREX1, RHOU, GRAMD4, RTCB, ERRFI1, DNAAF9, USP7, LRRC41, NCEH1, JAKMIP2,
LRRC57, DUSP27, LHX9, PUDP, B3GAT1, BDH2, WDR47, DAGLA, LYN, RTN1, KCNK7, CALM1, MYCT1, ZDHHC21, CBX7, WDR26, GTF2A1, NAT8L, RAD51B, EGFR, ABCC5, ANKRD40, TBX15, ACTR5, LONRF1,
CEP170B, NKIRAS1, ZNF532, PAX5, AUH, EPHA8, RAP1GAP2, GPER1, SPSB1, RNF152, FAM3C, C9orf40, BZW2, CUX1, CAPN9, PNLDC1, MEF2A, RHBDL3, SLC2A13, ATXN2, SYT11, XKR6, BMP3, CXXC5, MICALL1,
SSPN, EXOC5, ANKRD13C, SIK1, LRRC10, MAMLD1, SPIC, TMEM117, B3GAT1L, ACER3, LRIG1, KCNB2, GALC, METTL21A, PRKX, PRTG, RNF186, GRHL1, ST18, KCNK13, CST3, RBP4L, ZNF516, CSRP3, UBASH3A,
VWA3B, ADSS2, FAM20B, PHF13, ZNF518A, SEPTIN5, NEO1, SYT14, BMPR1B, BRSK1, NOTCH1, DENND5A, SDC2, PLXNC1, ZBTB8OS, GRK3, LOC770271, TMEM132B, KCNAB1, ANK1, GPR137B, MFSD4B

Predicted targets, score 90 to 100 (39):
AFF3, ANKRD44, ANKS1B, BICD1, BIVM, BOLL, BRPF3, CEP350, CFAP58, CLK3, CORIN, DNAL1, DNM3, DPY19L3, DTNA, FAM219A, FHL1, GPAM, GSKIP, INPP5B, KCTD5, MAPK8IP3, MIER3, NCOA3, NFE2L1,
NRG3, OTOP3, OTUD7A, PDCD6, PIK3C2A, PRKAR2A, SLC24A3, SLITRK6, SP4, SURF4, TOX3, TPRKB, TRMU, TTBK2

Transcript models since retired from RefSeq, score 80 or more (88):
XM_015302242, XM_015291481, XM_015290496, XM_015291482, XM_004943194, XM_004945280, XM_015279003, XM_015283940, XM_015291478, XM_015291480, XM_015278204, XM_015278750, XM_015294047, XM_015283944, XM_015283859, XM_015298724, XM_015297001, XM_015294159, XM_015282905, XM_015291472, XM_015297491, XM_015291561, XM_015297488, XM_015291477, XM_004945282,
XM_015298723, XM_015278741, XM_004936764, XM_015295638, XM_015286630, XM_003641652, XM_004943195, XM_015295634, XM_015278744, XM_015285084, XM_015293332, XM_015291476, XM_015278762, XM_015277581, XM_015290692, XM_015277292, XM_015282610, XM_015291484, XM_015286653, XM_015299096, XM_015279004, XM_015290423, XM_004945283, XM_015288966, XM_015278799,
XM_004939343, XM_015277399, XM_015283953, XM_015285103, XM_015290497, XM_015291560, XM_015281796, XM_015279053, XM_004935338, XM_015290252, XM_015291475, XM_015280105, XM_015283857, XM_004945281, XM_425084, XM_015291474, XM_015281308, XM_015299730, XM_015290495, XM_015291483, XM_015283854, XM_015278475, XM_004941414, XM_015282623, XM_015283860,
XM_015276152, XM_015275241, XM_015291479, XM_015295639, XM_015285813, XM_015286656, XM_004943196, XM_015280885, XM_015278205, XM_015283943, XM_015278755, XM_004941408, XM_015295632

microRNA: gga-miR-6565-3p
